Organism: Mus musculus
Source: Mouse Genome Informatics, Mammalian Phenotype annotations of single-gene genotypes

Genes whose perturbation gives this phenotype (1):
- a (nonagouti): A<w>/A<w> PMID:7976166

Further genes annotated to more specific terms (5):
- Cpap (centrosome assembly and centriole elongation protein)
- Kiss1 (KiSS-1 metastasis-suppressor)
- Kiss1r (KISS1 receptor)
- Nr0b1 (nuclear receptor subfamily 0, group B, member 1)
- Nr5a1 (nuclear receptor subfamily 5, group A, member 1)

Phenotype: abnormal adrenal gland x-zone morphology
any structural anomaly of the transient cortical layer juxtaposed to the medulla and the zona reticularis; in males, this zone rapidly involutes at the onset of puberty whereas this zone persists in females until the first pregnancy or later in adulthood in non-pregnant females
Identifier: MP:0008296
Synonyms: abnormal juxtamedullary x-zone morphology; abnormal transient zone morphology; abnormal x zone morphology; abnormal x-zone morphology
Parent terms: is a abnormal adrenal cortex morphology
Child terms with annotated genes: retention of the adrenal gland x-zone (5)
